# positive regulation of immune effector process

Organism: Homo sapiens
Source: Harmonizome dataset GO Biological Process Annotations
Set type: biological process
Association: gene-biological process associations from curated gene annotations
Measurement: association by literature curation

Any process that activates or increases the frequency, rate, or extent of an immune effector process. (Gene Ontology, GO_0002699)

Genes (138):
- SH2D1B (SH2 domain containing 1B)
- MYB (MYB proto-oncogene, transcription factor)
- NOS2 (nitric oxide synthase 2)
- HLA-F (major histocompatibility complex, class I, F)
- XBP1 (X-box binding protein 1)
- IL12B (interleukin 12B)
- PVR (PVR cell adhesion molecule)
- STAT5B (signal transducer and activator of transcription 5B)
- FZD5 (frizzled class receptor 5)
- HMOX1 (heme oxygenase 1)
- USP17L2 (ubiquitin specific peptidase 17 like family member 2)
- FOXP3 (forkhead box P3)
- TLR2 (toll like receptor 2)
- ADORA2B (adenosine A2b receptor)
- FFAR3 (free fatty acid receptor 3)
- RIPK2 (receptor interacting serine/threonine kinase 2)
- IL13RA1 (interleukin 13 receptor subunit alpha 1)
- MZB1 (marginal zone B and B1 cell specific protein)
- FCER2 (Fc epsilon receptor II)
- FADD (Fas associated via death domain)
- GAB2 (GRB2 associated binding protein 2)
- UNC13D (unc-13 homolog D)
- TNFSF4 (TNF superfamily member 4)
- SPON2 (spondin 2)
- VAMP2 (vesicle associated membrane protein 2)
- IL1B (interleukin 1 beta)
- RPS19 (ribosomal protein S19)
- AZGP1 (alpha-2-glycoprotein 1, zinc-binding)
- TNF (tumor necrosis factor)
- C6 (complement C6)
- FER (FER tyrosine kinase)
- CD80 (CD80 molecule)
- CCR2 (C-C motif chemokine receptor 2)
- IL23A (interleukin 23 subunit alpha)
- LAG3 (lymphocyte activating 3)
- FCER1A (Fc epsilon receptor Ia)
- P2RX7 (purinergic receptor P2X 7)
- TNFRSF4 (TNF receptor superfamily member 4)
- HPX (hemopexin)
- PAXIP1 (PAX interacting protein 1)
- TNFSF13 (TNF superfamily member 13)
- LILRB1 (leukocyte immunoglobulin like receptor B1)
- STX7 (syntaxin 7)
- ANKRD17 (ankyrin repeat domain 17)
- IL4 (interleukin 4)
- STXBP2 (syntaxin binding protein 2)
- FERRY3 (FERRY endosomal RAB5 effector complex subunit 3)
- MR1 (major histocompatibility complex, class I-related)
- RABGEF1 (RAB guanine nucleotide exchange factor 1)
- SH2D1A (SH2 domain containing 1A)
- FCER1G (Fc epsilon receptor Ig)
- IL23R (interleukin 23 receptor)
- SYK (spleen associated tyrosine kinase)
- RBP4 (retinol binding protein 4)
- IL13 (interleukin 13)
- MALT1 (MALT1 paracaspase)
- TRAF6 (TNF receptor associated factor 6)
- FFAR2 (free fatty acid receptor 2)
- DHX58 (DExH-box helicase 58)
- NSD2 (nuclear receptor binding SET domain protein 2)
- IL5 (interleukin 5)
- C3 (complement C3)
- CCL19 (C-C motif chemokine ligand 19)
- CLCF1 (cardiotrophin like cytokine factor 1)
- ZP3 (zona pellucida glycoprotein 3)
- CD37 (CD37 molecule)
- SNX4 (sorting nexin 4)
- CD74 (CD74 molecule)
- STAT6 (signal transducer and activator of transcription 6)
- SASH3 (SAM and SH3 domain containing 3)
- MS4A2 (membrane spanning 4-domains A2)
- IL6 (interleukin 6)
- CD28 (CD28 molecule)
- RSAD2 (radical S-adenosyl methionine domain containing 2)
- CD40 (CD40 molecule)
- CCL2 (C-C motif chemokine ligand 2)
- TLR4 (toll like receptor 4)
- FGR (FGR proto-oncogene, Src family tyrosine kinase)
- CD226 (CD226 molecule)
- CADM1 (cell adhesion molecule 1)
- HLA-G (major histocompatibility complex, class I, G)
- B2M (beta-2-microglobulin)
- IL2 (interleukin 2)
- LBP (lipopolysaccharide binding protein)
- SEMA7A (semaphorin 7A (JohnMiltonHagen blood group))
- FES (FES proto-oncogene, tyrosine kinase)
- IL4R (interleukin 4 receptor)
- HLA-E (major histocompatibility complex, class I, E)
- VAMP8 (vesicle associated membrane protein 8)
- PRKCZ (protein kinase C zeta)
- DDX60 (DExD/H-box helicase 60)
- WNT5A (Wnt family member 5A)
- CRTAM (cytotoxic and regulatory T cell molecule)
- STX4 (syntaxin 4)
- NOD2 (nucleotide binding oligomerization domain containing 2)
- TRAF2 (TNF receptor associated factor 2)
- MAP3K7 (mitogen-activated protein kinase kinase kinase 7)
- LTA (lymphotoxin alpha)
- EXOSC3 (exosome component 3)
- SNX6 (sorting nexin 6)
- IL12RB1 (interleukin 12 receptor subunit beta 1)
- IL21 (interleukin 21)
- TRIM15 (tripartite motif containing 15)
- CD86 (CD86 molecule)
- FOXF1 (forkhead box F1)
- VAMP7 (vesicle associated membrane protein 7)
- HLA-DMB (major histocompatibility complex, class II, DM beta)
- CD46 (CD46 molecule)
- HFE (homeostatic iron regulator)
- LYN (LYN proto-oncogene, Src family tyrosine kinase)
- VAMP3 (vesicle associated membrane protein 3)
- IFNG (interferon gamma)
- CD36 (CD36 molecule (CD36 blood group))
- HSPD1 (heat shock protein family D (Hsp60) member 1)
- GPRC5B (G protein-coupled receptor class C group 5 member B)
- CRHR1 (corticotropin releasing hormone receptor 1)
- IL12A (interleukin 12A)
- TGFB1 (transforming growth factor beta 1)
- TNFRSF14 (TNF receptor superfamily member 14)
- LAMP1 (lysosome associated membrane protein 1)
- NCR3 (natural cytotoxicity triggering receptor 3)
- TEK (TEK receptor tyrosine kinase)
- RARA (retinoic acid receptor alpha)
- SOCS5 (suppressor of cytokine signaling 5)
- CD300A (CD300a molecule)
- NECTIN2 (nectin cell adhesion molecule 2)
- TBX21 (T-box transcription factor 21)
- AP1G1 (adaptor related protein complex 1 subunit gamma 1)
- STAT5A (signal transducer and activator of transcription 5A)
- HLX (H2.0 like homeobox)
- IL33 (interleukin 33)
- MIF (macrophage migration inhibitory factor)
- BCL10 (BCL10 immune signaling adaptor)
- F2RL1 (F2R like trypsin receptor 1)
- ZBTB1 (zinc finger and BTB domain containing 1)
- PDPK1 (3-phosphoinositide dependent protein kinase 1)
- XCL1 (X-C motif chemokine ligand 1)
- ADORA3 (adenosine A3 receptor)

Link: http://amigo.geneontology.org/amigo/term/GO:0002699
